Organism: Homo sapiens
Source: Harmonizome dataset GeneRIF Biological Term Annotations
Set type: biological term
Association: gene-biological term associations from literature-supported statements describing functions of genes
Measurement: association by literature curation

Genes (7):
- FOXO1 (forkhead box O1)
- CCR7 (C-C motif chemokine receptor 7)
- TEAD4 (TEA domain transcription factor 4)
- CCL19 (C-C motif chemokine ligand 19)
- SELL (selectin L)
- S1PR4 (sphingosine-1-phosphate receptor 4)
- S1PR1 (sphingosine-1-phosphate receptor 1)

Gene list: edg1
